Relations of Homo sapiens HSD11B2 in curated interaction databases, through Pathway Commons

HSD11B2 interacts with BRAF (BioGRID) [PMID 27034005]; CTBP1 (BioGRID) [PMID 12082639, 12878208]; HDAC1 (BioGRID) [PMID 12082639]; HNRNPH1 (BioGRID) [PMID 26760575]; HNRNPL (BioGRID) [PMID 28611215]; KAT2A (BioGRID) [PMID 12878208]; KAT2B (BioGRID) [PMID 12878208]; KIAA1549 (BioGRID) [PMID 27034005].